# ABarpppa

Organism: Caenorhabditis elegans
Source: WormBase anatomy annotations

embryonic cell

Genes expressed here (4):
- hlh-2 (Helix-loop-helix protein hlh-2): WBPaper00002826
- egl-18 (Putative transcription factor egl-18): WBPaper00004833
- elt-6 (Transcription factor elt-6): WBPaper00040986; WBPaper00004833
- hcp-3 (Histone H3-like centromeric protein hcp-3): uncertain, WBPaper00005281

Genes expressed here: WBPaper00040986 (26):
- aptf-4 (Transcription factor aptf-4)
- attf-2 (AT hook Transcription Factor family)
- B0310.2 (C2H2-type domain-containing protein;Putative zinc finger protein B0310.2)
- cnd-1 (Neurogenic differentiation factor 1)
- egl-27 (Egg-laying defective protein 27;GATA-type domain-containing protein)
- egl-5 (Homeobox protein egl-5)
- eor-1 (C2H2-type domain-containing protein;Zinc finger protein)
- F16B12.6 (DUF7747 domain-containing protein)
- fkh-4 (Forkhead box protein fkh-4)
- hmg-1.2 (High mobility group protein 1.2)
- isw-1 (Chromatin-remodeling complex ATPase chain isw-1)
- lin-13 (Zinc finger protein lin-13)
- lsy-27 (Zinc finger protein lsy-27)
- mep-1 (MOG interacting and ectopic P-granules protein 1)
- mml-1 (BHLH domain-containing protein;Protein WBSCR14 homolog)
- moe-3 (CCCH-type zinc finger protein moe-3)
- myrf-2 (Myelin regulatory factor homolog 2, N-terminal)
- sdc-2 (Sex determination and dosage compensation protein sdc-2)
- sdz-38 (C2H2-type domain-containing protein)
- skr-8 (Skp1-related protein)
- swsn-7 (ARID domain-containing protein;SWI/SNF chromatin remodeling complex subunit swsn-7)
- tbx-11 (Putative T-box protein 11)
- tbx-8 (T-box transcription factor tbx-8)
- tbx-9 (T-box transcription factor tbx-9)
- tlp-1 (Zinc finger protein tlp-1)
- ZK185.1 (C2H2-type domain-containing protein;Coiled-coil domain-containing protein 52)

Identifier: WBbt:0006689
Parent terms: is a embryonic cell
